de novo myelodysplastic syndromes
Homo sapiens, Enrichr library DisGeNET

Set type: genes associated with a disease
Resource: https://www.disgenet.org

Genes (16):
SEPTIN9 ASXL1 BCL2L10 CDKN2B HPGDS KMT2A NBN NLRP2 PAFAH1B1 RUNX1 SF3B1 SRSF2 TET2 TP53 U2AF1 YWHAE
